Organism: Macaca mulatta
Source: Gene Ontology annotations
Aspect: cellular component
Evidence codes: IBA biological aspect of ancestor; IEA electronic annotation; ISS sequence or structural similarity

Genes annotated directly (5):
- LBR (lamin B receptor): is active in, IBA; IEA | located in, IEA
- LOC699789 (putative C-mannosyltransferase DPY19L2): is active in, IBA
- NRM (nurim): located in, IEA; ISS
- TM7SF2 (transmembrane 7 superfamily member 2): is active in, IBA
- TMEM120B (transmembrane protein 120B): located in, IEA | is active in, IBA

Genes annotated directly: located in, IEA (33):
UNC50, TMEM120A, TERB1, PSEN2, SLC75A1, SPAG4, TMEM201, NEMP2, SUN2, TMX4, LEMD2, LRPPRC, SMAD1, NEMP1, NUTF2, SLC25A33, SUN3, PLPP6, LEMD3, LMNB1, IFI27, GHRHR, STYXL1, ERN1, ARL6IP6,
SUN1, PTGS2, SUN5, SMAD3, TOR1AIP1, SIGMAR1, ITPR1, RNF13

Genes annotated directly: is active in, IBA | located in, IEA (6):
- ATP1B4 (ATPase Na+/K+ transporting family member beta 4)
- TMEM43 (transmembrane protein 43)
- TERB2 (telomere repeat binding bouquet formation protein 2)
- EMD (emerin)
- SIRT1 (sirtuin 1)
- MAJIN (membrane anchored junction protein)

GO term: nuclear inner membrane
The inner, i.e. lumen-facing, lipid bilayer of the nuclear envelope.
Identifier: GO:0005637
Synonyms: inner nuclear membrane; nucleus inner membrane
Parent terms: is a organelle inner membrane; is a nuclear membrane
